Organism: Mus musculus
Source: miEAA, GO Annotations indirect mature

microRNAs (14):
mmu-let-7b-5p, mmu-miR-15a-5p, mmu-miR-200b-3p, mmu-miR-200c-3p, mmu-miR-3074-5p, mmu-miR-30e-5p, mmu-miR-329-3p, mmu-miR-362-3p, mmu-miR-466f-3p, mmu-miR-466i-3p, mmu-miR-466m-3p, mmu-miR-466o-3p, mmu-miR-691, mmu-miR-7b-5p

microRNA set: histone H2A-K119 monoubiquitination (GO:0036353)
